# Elevated expression in Decidual stromal cells (cell type)

Organism: Homo sapiens
Source: Human Protein Atlas

Genes (500):
- ACTA2: (cell type enhanced, 5619.2 nCPM)
- ACTB: (cell type enhanced, 10863.8 nCPM)
- ACVRL1: (cell type enhanced, 29.5 nCPM)
- ADAM33 (ADAM metallopeptidase domain 33): (cell type enhanced, 32.5 nCPM)
- ADAMTS1: (cell type enhanced, 266.5 nCPM)
- ADAMTS15: (cell type enhanced, 49.3 nCPM)
- ADAMTS4: (cell type enhanced, 85.6 nCPM)
- ADAMTS5: (cell type enhanced, 91.5 nCPM)
- ADAMTS8: (cell type enhanced, 37.3 nCPM)
- ADAMTSL5: (cell type enhanced, 20.4 nCPM)
- ADCY1: (cell type enhanced, 122.4 nCPM)
- ADCY3: (cell type enhanced, 122.6 nCPM)
- ADGRA2: (cell type enhanced, 36.5 nCPM)
- ADGRD1: (cell type enhanced, 74.8 nCPM)
- ADH5: (cell type enhanced, 324.4 nCPM)
- ADISSP: (cell type enhanced, 786.3 nCPM)
- ADRA2C: (cell type enhanced, 56.7 nCPM)
- AEBP1: (cell type enhanced, 124.5 nCPM)
- ALDH1A2: (cell type enhanced, 394.1 nCPM)
- ALDH1A3: (cell type enhanced, 204.0 nCPM)
- ALKBH2: (cell type enhanced, 61.2 nCPM)
- ANGPTL1: (cell type enhanced, 205.5 nCPM)
- ANGPTL2: (cell type enhanced, 91.9 nCPM)
- ANGPTL5: (cell type enhanced, 15.2 nCPM)
- ANKRD35: (cell type enhanced, 38.7 nCPM)
- AOC3: (cell type enhanced, 33.5 nCPM)
- AP2M1: (cell type enhanced, 497.5 nCPM)
- APCDD1: (cell type enhanced, 253.3 nCPM)
- APOD: (cell type enhanced, 4996.4 nCPM)
- APOE: (cell type enhanced, 1311.9 nCPM)
- ARC: (cell type enhanced, 58.4 nCPM)
- ARL4D: (cell type enhanced, 153.8 nCPM)
- ARMCX1: (cell type enhanced, 69.4 nCPM)
- ASIP: (cell type enhanced, 92.2 nCPM)
- ATRAID: (cell type enhanced, 412.8 nCPM)
- AVPR1A: (cell type enhanced, 40.9 nCPM)
- AXL: (cell type enhanced, 293.9 nCPM)
- B2M: (cell type enhanced, 4907.0 nCPM)
- BAG2: (cell type enhanced, 154.4 nCPM)
- BCKDK: (cell type enhanced, 120.6 nCPM)
- BDKRB1: (cell type enhanced, 12.2 nCPM)
- BEX3: (cell type enhanced, 845.0 nCPM)
- BSG (basigin (Ok blood group)): (cell type enhanced, 1468.2 nCPM)
- BTF3 (basic transcription factor 3): (cell type enhanced, 2547.7 nCPM)
- BYSL: (cell type enhanced, 32.9 nCPM)
- C17orf58: (cell type enhanced, 68.8 nCPM)
- C1GALT1C1L: (cell type enhanced, 19.3 nCPM)
- C1QTNF1: (cell type enhanced, 54.0 nCPM)
- C1R: (cell type enhanced, 8.9 nCPM)
- C1S: (cell type enhanced, 1563.7 nCPM)
- C2: (cell type enhanced, 8.9 nCPM)
- C3: (cell type enhanced, 714.5 nCPM)
- C8orf58: (cell type enhanced, 18.8 nCPM)
- CACNB3: (cell type enhanced, 32.3 nCPM)
- CALD1: (cell type enhanced, 2069.1 nCPM)
- CALHM2: (cell type enhanced, 106.1 nCPM)
- CAVIN3: (cell type enhanced, 296.0 nCPM)
- CCDC184: (cell type enhanced, 52.0 nCPM)
- CCDC71: (cell type enhanced, 28.9 nCPM)
- CCDC74B: (cell type enhanced, 49.0 nCPM)
- CCDC8 (coiled-coil domain containing 8 subunit of 3M complex): (cell type enhanced, 40.4 nCPM)
- CCDC85B: (cell type enhanced, 417.3 nCPM)
- CCN1: (cell type enhanced, 1900.1 nCPM)
- CD151: (cell type enhanced, 669.6 nCPM)
- CD248: (cell type enhanced, 442.9 nCPM)
- CD63: (cell type enhanced, 3664.9 nCPM)
- CD99: (cell type enhanced, 1032.0 nCPM)
- CDCA7: (cell type enhanced, 63.0 nCPM)
- CDH11: (cell type enhanced, 179.5 nCPM)
- CDK4: (cell type enhanced, 194.8 nCPM)
- CDK5: (cell type enhanced, 44.1 nCPM)
- CDKN2C: (cell type enhanced, 52.1 nCPM)
- CERCAM: (cell type enhanced, 72.6 nCPM)
- CFD: (group enriched, 2523.6 nCPM)
- CFL2: (cell type enhanced, 194.5 nCPM)
- CHEK2: (cell type enhanced, 68.3 nCPM)
- CHI3L1: (cell type enhanced, 95.7 nCPM)
- CHRD: (cell type enhanced, 25.8 nCPM)
- CHRDL1: (cell type enhanced, 48.5 nCPM)
- CHST2: (cell type enhanced, 67.0 nCPM)
- CHST7 (carbohydrate sulfotransferase 7): (cell type enhanced, 42.4 nCPM)
- CHSY3: (cell type enhanced, 201.5 nCPM)
- CLEC11A: (cell type enhanced, 138.6 nCPM)
- CLEC2B: (cell type enhanced, 176.9 nCPM)
- CLEC4M: (cell type enhanced, 5.4 nCPM)
- CLMP: (cell type enhanced, 168.8 nCPM)
- CMTM3: (cell type enhanced, 69.1 nCPM)
- CNN1: (cell type enhanced, 451.4 nCPM)
- CNPY4: (cell type enhanced, 56.9 nCPM)
- CNTROB: (cell type enhanced, 72.7 nCPM)
- COL15A1: (cell type enhanced, 309.6 nCPM)
- COL1A1: (cell type enhanced, 637.4 nCPM)
- COL1A2: (cell type enhanced, 516.5 nCPM)
- COL3A1: (cell type enhanced, 783.1 nCPM)
- COL4A1: (cell type enhanced, 410.4 nCPM)
- COL4A2: (cell type enhanced, 494.3 nCPM)
- COL5A1: (cell type enhanced, 175.9 nCPM)
- COL5A2: (cell type enhanced, 221.2 nCPM)
- COL6A1: (cell type enhanced, 599.8 nCPM)
- COL6A2: (group enriched, 1279.3 nCPM)
- COL6A3: (cell type enhanced, 399.8 nCPM)
- COMMD6: (cell type enhanced, 1072.5 nCPM)
- COPS6: (cell type enhanced, 309.6 nCPM)
- COPZ2: (cell type enhanced, 77.0 nCPM)
- COX6C: (cell type enhanced, 2066.0 nCPM)
- COX7A1: (cell type enhanced, 269.1 nCPM)
- CPT1C: (cell type enhanced, 45.4 nCPM)
- CPXM1: (cell type enriched, 691.9 nCPM)
- CRISPLD2: (cell type enhanced, 673.0 nCPM)
- CRTAP: (cell type enhanced, 194.5 nCPM)
- CRYGN: (cell type enhanced, 9.2 nCPM)
- CSDC2: (cell type enhanced, 81.1 nCPM)
- CSRP1: (cell type enhanced, 453.1 nCPM)
- CST3: (cell type enhanced, 7914.1 nCPM)
- CTSC: (cell type enhanced, 477.4 nCPM)
- CTSH: (cell type enhanced, 364.9 nCPM)
- CTSK: (cell type enhanced, 333.9 nCPM)
- CTSL: (cell type enhanced, 496.2 nCPM)
- CUTA: (cell type enhanced, 474.0 nCPM)
- CXCL12: (cell type enhanced, 88.0 nCPM)
- CXCL13: (group enriched, 212.2 nCPM)
- CYP1B1: (cell type enhanced, 160.5 nCPM)
- CYP27C1: (cell type enhanced, 13.2 nCPM)
- CYP4B1: (cell type enhanced, 178.8 nCPM)
- CZIB: (cell type enhanced, 167.1 nCPM)
- DAXX: (cell type enhanced, 60.2 nCPM)
- DBN1: (cell type enhanced, 124.1 nCPM)
- DCHS1: (cell type enhanced, 15.8 nCPM)
- DCN: (cell type enhanced, 6126.8 nCPM)
- DDAH2: (cell type enhanced, 130.3 nCPM)
- DEFB124: (cell type enhanced, 12.4 nCPM)
- DEPP1 (DEPP autophagy regulator 1): (cell type enhanced, 532.6 nCPM)
- DKK1: (cell type enriched, 3375.2 nCPM)
- EDNRA: (cell type enhanced, 133.8 nCPM)
- EEF2: (cell type enhanced, 2701.8 nCPM)
- EFEMP2: (cell type enhanced, 272.6 nCPM)
- EHD2: (cell type enhanced, 129.5 nCPM)
- EID1 (EP300 interacting inhibitor of differentiation 1): (cell type enhanced, 735.3 nCPM)
- EIF3E: (cell type enhanced, 1314.0 nCPM)
- EIF3F: (cell type enhanced, 698.9 nCPM)
- EIF3M: (cell type enhanced, 520.0 nCPM)
- EMILIN1: (cell type enhanced, 98.0 nCPM)
- EMILIN2: (cell type enhanced, 159.5 nCPM)
- EMP3: (cell type enhanced, 698.7 nCPM)
- EMX2: (cell type enhanced, 219.4 nCPM)
- ENPP1: (cell type enhanced, 101.2 nCPM)
- EPDR1: (cell type enhanced, 55.9 nCPM)
- EPYC: (cell type enhanced, 2.3 nCPM)
- ESD: (cell type enhanced, 428.4 nCPM)
- F10: (cell type enhanced, 95.1 nCPM)
- FAM131B: (cell type enhanced, 4.8 nCPM)
- FAM162B: (cell type enhanced, 35.1 nCPM)
- FAM9B: (cell type enhanced, 17.8 nCPM)
- FAP (fibroblast activation protein alpha): (group enriched, 126.0 nCPM)
- FBLIM1: (cell type enhanced, 123.1 nCPM)
- FBLN1: (cell type enhanced, 1116.5 nCPM)
- FBLN2: (cell type enhanced, 262.3 nCPM)
- FBLN5: (group enriched, 253.5 nCPM)
- FGD5: (cell type enhanced, 30.6 nCPM)
- FGF10: (cell type enhanced, 37.0 nCPM)
- FGF7: (cell type enhanced, 160.9 nCPM)
- FKBP10: (cell type enhanced, 244.2 nCPM)
- FKBP7: (cell type enhanced, 168.2 nCPM)
- FLNA: (cell type enhanced, 464.1 nCPM)
- FLT3LG (fms related receptor tyrosine kinase 3 ligand): (cell type enhanced, 26.0 nCPM)
- FMOD: (cell type enhanced, 47.5 nCPM)
- FOS: (cell type enhanced, 6299.3 nCPM)
- FOXL2: (cell type enhanced, 17.2 nCPM)
- FOXL2NB: (cell type enhanced, 9.2 nCPM)
- FOXO1: (cell type enhanced, 606.2 nCPM)
- FST: (cell type enhanced, 50.5 nCPM)
- FSTL1: (cell type enhanced, 271.2 nCPM)
- FUCA2: (cell type enhanced, 152.4 nCPM)
- FXYD5: (cell type enhanced, 269.7 nCPM)
- GAS1: (cell type enhanced, 271.8 nCPM)
- GASK1A: (cell type enhanced, 35.2 nCPM)
- GBP1 (guanylate binding protein 1): (cell type enhanced, 199.5 nCPM)
- GDF7 (growth differentiation factor 7): (cell type enhanced, 33.7 nCPM)
- GEM: (cell type enhanced, 292.0 nCPM)
- GFPT2: (cell type enhanced, 207.8 nCPM)
- GGT5: (cell type enhanced, 62.7 nCPM)
- GJA1: (cell type enhanced, 148.2 nCPM)
- GLB1L2: (cell type enhanced, 46.3 nCPM)
- GLIPR1: (cell type enhanced, 259.4 nCPM)
- GPBAR1 (G protein-coupled bile acid receptor 1): (cell type enhanced, 169.4 nCPM)
- GPX7: (cell type enhanced, 63.3 nCPM)
- GPX8: (cell type enhanced, 111.8 nCPM)
- GREB1: (cell type enhanced, 166.0 nCPM)
- GSDME: (cell type enhanced, 51.1 nCPM)
- GYPC: (cell type enhanced, 281.4 nCPM)
- HAND2: (cell type enhanced, 211.2 nCPM)
- HAS2: (cell type enhanced, 36.9 nCPM)
- HCFC1R1: (cell type enhanced, 227.0 nCPM)
- HEXA: (cell type enhanced, 82.5 nCPM)
- HIC1: (cell type enhanced, 35.3 nCPM)
- HLA-A: (cell type enhanced, 346.9 nCPM)
- HOXA11: (cell type enhanced, 31.1 nCPM)
- HOXD10: (cell type enhanced, 68.0 nCPM)
- HOXD11: (cell type enhanced, 12.8 nCPM)
- HSD3B7: (cell type enhanced, 44.5 nCPM)
- HSPB1: (cell type enhanced, 6655.6 nCPM)
- HSPB6: (cell type enhanced, 734.3 nCPM)
- HTR2A: (cell type enhanced, 11.4 nCPM)
- HTR2B: (cell type enhanced, 64.3 nCPM)
- IER2: (cell type enhanced, 2087.5 nCPM)
- IFI27L2: (cell type enhanced, 257.0 nCPM)
- IFI35: (cell type enhanced, 85.3 nCPM)
- IFITM1: (cell type enhanced, 121.3 nCPM)
- IFITM3 (interferon induced transmembrane protein 3): (cell type enhanced, 3819.7 nCPM)
- IGF1: (cell type enhanced, 728.0 nCPM)
- IGFBP1: (group enriched, 1196.6 nCPM)
- IGFBP4: (cell type enhanced, 1247.1 nCPM)
- IGFBP5: (cell type enhanced, 3181.2 nCPM)
- IGFBP6: (cell type enhanced, 1549.6 nCPM)
- IGFBP7: (cell type enhanced, 3075.8 nCPM)
- IGFL2: (cell type enhanced, 3.1 nCPM)
- IL15: (cell type enhanced, 567.4 nCPM)
- IL15RA: (cell type enhanced, 91.7 nCPM)
- IL6 (interleukin 6): (cell type enhanced, 91.5 nCPM)
- INAFM1 (InaF motif containing 1): (cell type enhanced, 76.6 nCPM)
- INPP4B: (cell type enhanced, 811.9 nCPM)
- INSRR: (cell type enhanced, 11.9 nCPM)
- ISG15: (cell type enhanced, 231.4 nCPM)
- ITGA5: (cell type enhanced, 116.0 nCPM)
- JOSD2: (cell type enhanced, 191.0 nCPM)
- JUNB: (cell type enhanced, 5566.7 nCPM)
- KANK2: (cell type enhanced, 139.1 nCPM)
- KCNAB3: (cell type enhanced, 28.5 nCPM)
- KCNJ8: (cell type enhanced, 34.3 nCPM)
- KCNK6: (cell type enhanced, 254.3 nCPM)
- KCNMB1: (cell type enhanced, 164.1 nCPM)
- KCNS2: (cell type enhanced, 8.5 nCPM)
- LAMB1: (cell type enhanced, 288.3 nCPM)
- LAPTM4A: (cell type enhanced, 1395.0 nCPM)
- LBHD2: (cell type enhanced, 5.5 nCPM)
- LDOC1: (cell type enhanced, 53.9 nCPM)
- LEFTY2: (cell type enhanced, 1.1 nCPM)
- LGALS1: (cell type enhanced, 10329.3 nCPM)
- LGALS3: (cell type enhanced, 2188.3 nCPM)
- LGALS3BP (galectin 3 binding protein): (cell type enhanced, 897.4 nCPM)
- LINGO2: (cell type enhanced, 463.6 nCPM)
- LINGO3 (leucine rich repeat and Ig domain containing 3): (cell type enhanced, 41.0 nCPM)
- LMCD1: (cell type enhanced, 479.6 nCPM)
- LMOD1: (cell type enhanced, 194.1 nCPM)
- LRPAP1: (cell type enhanced, 469.3 nCPM)
- LRRN4CL: (cell type enhanced, 29.4 nCPM)
- LUM: (cell type enriched, 7752.5 nCPM)
- MAGED2: (cell type enhanced, 314.7 nCPM)
- MAMDC2 (MAM domain containing 2): (cell type enhanced, 94.1 nCPM)
- MAOB: (cell type enhanced, 474.1 nCPM)
- MASP1 (MBL associated serine protease 1): (cell type enhanced, 82.8 nCPM)
- MCHR1: (cell type enhanced, 1.9 nCPM)
- MDK: (cell type enhanced, 1367.8 nCPM)
- MEDAG: (cell type enhanced, 251.3 nCPM)
- MFAP4: (cell type enhanced, 309.6 nCPM)
- MFGE8: (cell type enhanced, 646.3 nCPM)
- MGP: (cell type enhanced, 1719.0 nCPM)
- MICAL1 (microtubule associated monooxygenase, calponin and LIM domain containing 1): (cell type enhanced, 62.1 nCPM)
- MINAR2: (cell type enhanced, 1.7 nCPM)
- MMP14: (cell type enhanced, 198.3 nCPM)
- MMP19: (cell type enhanced, 122.4 nCPM)
- MMP2: (cell type enhanced, 414.1 nCPM)
- MORF4L2: (cell type enhanced, 985.7 nCPM)
- MOXD1: (cell type enhanced, 132.8 nCPM)
- MRGPRF: (cell type enhanced, 136.3 nCPM)
- MRPL24: (cell type enhanced, 203.2 nCPM)
- MTHFD2: (cell type enhanced, 151.7 nCPM)
- MXRA8: (cell type enhanced, 284.5 nCPM)
- MYADM: (cell type enhanced, 313.7 nCPM)
- MYC: (cell type enhanced, 1088.5 nCPM)
- MYDGF: (cell type enhanced, 467.7 nCPM)
- MYL6: (cell type enhanced, 6126.5 nCPM)
- MYL9: (cell type enhanced, 3124.1 nCPM)
- MZT2B: (cell type enhanced, 865.1 nCPM)
- NAB2: (cell type enhanced, 50.0 nCPM)
- NAP1L5: (cell type enhanced, 28.7 nCPM)
- NDP: (cell type enhanced, 52.9 nCPM)
- NID1: (cell type enhanced, 278.9 nCPM)
- NKAIN3: (cell type enhanced, 227.5 nCPM)
- NME4: (cell type enhanced, 204.5 nCPM)
- NNMT: (cell type enhanced, 748.3 nCPM)
- NOAZFP: (cell type enhanced, 160.6 nCPM)
- NOB1: (cell type enhanced, 134.3 nCPM)
- NOTCH2NLR: (cell type enhanced, 2.6 nCPM)
- NPM3: (cell type enhanced, 110.6 nCPM)
- NPR1: (cell type enhanced, 49.2 nCPM)
- NPW: (cell type enhanced, 62.1 nCPM)
- NRXN2: (cell type enhanced, 45.8 nCPM)
- NTRK1: (cell type enhanced, 19.7 nCPM)
- NUCB1: (cell type enhanced, 281.7 nCPM)
- NUDT11: (cell type enhanced, 19.4 nCPM)
- ODAD3: (cell type enhanced, 47.8 nCPM)
- OGN (osteoglycin): (cell type enhanced, 66.4 nCPM)
- OLFML1: (cell type enhanced, 19.3 nCPM)
- OLFML2B: (cell type enhanced, 52.2 nCPM)
- OLFML3: (cell type enhanced, 466.7 nCPM)
- OMD: (cell type enhanced, 121.3 nCPM)
- OSR2: (cell type enhanced, 1197.5 nCPM)
- OSTC: (cell type enhanced, 598.7 nCPM)
- OXA1L: (cell type enhanced, 181.1 nCPM)
- P2RY14: (cell type enhanced, 234.0 nCPM)
- P4HA2: (cell type enhanced, 137.0 nCPM)
- PABPC5: (cell type enhanced, 9.2 nCPM)
- PALMD: (cell type enhanced, 204.3 nCPM)
- PAMR1: (cell type enhanced, 84.7 nCPM)
- PAPLN: (cell type enhanced, 61.9 nCPM)
- PAPPA: (cell type enhanced, 226.2 nCPM)
- PCDH18: (cell type enhanced, 28.0 nCPM)
- PCDHB10: (cell type enhanced, 4.5 nCPM)
- PCDHB15: (cell type enhanced, 9.3 nCPM)
- PCGF1: (cell type enhanced, 30.7 nCPM)
- PCOLCE: (cell type enriched, 2746.3 nCPM)
- PDGFRA: (group enriched, 203.7 nCPM)
- PDGFRB: (cell type enhanced, 113.4 nCPM)
- PDIA6: (cell type enhanced, 733.6 nCPM)
- PDLIM1: (cell type enhanced, 1111.6 nCPM)
- PDLIM4: (cell type enhanced, 264.5 nCPM)
- PDLIM7: (cell type enhanced, 379.9 nCPM)
- PDPN: (cell type enhanced, 204.4 nCPM)
- PDZD11: (cell type enhanced, 104.5 nCPM)
- PEMT: (cell type enhanced, 439.5 nCPM)
- PGR (progesterone receptor): (cell type enhanced, 136.5 nCPM)
- PHLDB1: (cell type enhanced, 174.9 nCPM)
- PIGT (phosphatidylinositol glycan anchor biosynthesis class T): (cell type enhanced, 202.5 nCPM)
- PINLYP (phospholipase A2 inhibitor and LY6/PLAUR domain containing): (cell type enhanced, 33.2 nCPM)
- PLAC9: (cell type enhanced, 291.6 nCPM)
- PLAT: (cell type enhanced, 229.7 nCPM)
- PLCL1: (cell type enhanced, 843.4 nCPM)
- PLEKHF1: (cell type enhanced, 49.9 nCPM)
- PLEKHH2: (cell type enhanced, 299.1 nCPM)
- PLOD1 (procollagen-lysine,2-oxoglutarate 5-dioxygenase 1): (cell type enhanced, 101.8 nCPM)
- PLOD3: (cell type enhanced, 74.7 nCPM)
- PLXND1: (cell type enhanced, 56.7 nCPM)
- PMP22: (cell type enhanced, 388.0 nCPM)
- PODN: (cell type enhanced, 54.9 nCPM)
- POGLUT2: (cell type enhanced, 19.2 nCPM)
- POLR1E: (cell type enhanced, 53.5 nCPM)
- POLR1F (RNA polymerase I subunit F): (cell type enhanced, 211.2 nCPM)
- POLR2G: (cell type enhanced, 197.9 nCPM)
- PPIB: (cell type enhanced, 1667.8 nCPM)
- PPIC: (cell type enhanced, 361.0 nCPM)
- PPP1R14A (protein phosphatase 1 regulatory inhibitor subunit 14A): (cell type enhanced, 649.1 nCPM)
- PRAF2: (cell type enhanced, 155.9 nCPM)
- PROCR (protein C receptor): (cell type enhanced, 134.3 nCPM)
- PRPS2 (phosphoribosyl pyrophosphate synthetase 2): (cell type enhanced, 521.1 nCPM)
- PRRX1: (cell type enhanced, 162.9 nCPM)
- PRSS23 (serine protease 23): (cell type enhanced, 580.8 nCPM)
- PSMB9: (cell type enhanced, 109.7 nCPM)
- PSME1: (cell type enhanced, 402.9 nCPM)
- PTGDS: (cell type enhanced, 4382.1 nCPM)
- PWWP3B: (cell type enhanced, 61.0 nCPM)
- RAB34: (cell type enhanced, 220.9 nCPM)
- RABAC1 (Rab acceptor 1): (cell type enhanced, 631.2 nCPM)
- RACK1: (cell type enhanced, 5852.9 nCPM)
- RAMP1: (cell type enhanced, 2218.0 nCPM)
- RAMP2: (group enriched, 207.5 nCPM)
- RAMP3: (cell type enhanced, 29.9 nCPM)
- RARRES2: (cell type enhanced, 723.7 nCPM)
- RASD1 (ras related dexamethasone induced 1): (cell type enhanced, 251.8 nCPM)
- RBP1: (cell type enhanced, 2029.1 nCPM)
- RCN3 (reticulocalbin 3): (cell type enhanced, 108.4 nCPM)
- REM1: (cell type enhanced, 38.0 nCPM)
- REN: (cell type enhanced, 38.4 nCPM)
- REV3L: (cell type enhanced, 1160.8 nCPM)
- REXO2: (cell type enhanced, 493.8 nCPM)
- RGS16: (cell type enhanced, 270.1 nCPM)
- RHOC: (cell type enhanced, 549.8 nCPM)
- RNF228: (cell type enhanced, 3.5 nCPM)
- RNH1: (cell type enhanced, 290.8 nCPM)
- ROR2: (cell type enhanced, 300.6 nCPM)
- RORB: (cell type enhanced, 507.6 nCPM)
- RPL10: (cell type enhanced, 20460.5 nCPM)
- RPL10A: (cell type enhanced, 8699.6 nCPM)
- RPL12: (cell type enhanced, 13221.4 nCPM)
- RPL13: (cell type enhanced, 15809.6 nCPM)
- RPL13A (ribosomal protein L13a): (cell type enhanced, 15621.3 nCPM)
- RPL15: (cell type enhanced, 6904.6 nCPM)
- RPL18A (ribosomal protein L18a): (cell type enhanced, 9050.3 nCPM)
- RPL22L1: (cell type enhanced, 457.7 nCPM)
- RPL23A: (cell type enhanced, 6538.5 nCPM)
- RPL26: (cell type enhanced, 5733.7 nCPM)
- RPL27A: (cell type enhanced, 7386.3 nCPM)
- RPL29: (cell type enhanced, 7729.3 nCPM)
- RPL3: (cell type enhanced, 13457.7 nCPM)
- RPL31: (cell type enhanced, 7456.0 nCPM)
- RPL32: (cell type enhanced, 11509.6 nCPM)
- RPL34: (cell type enhanced, 12410.3 nCPM)
- RPL35A: (cell type enhanced, 7059.6 nCPM)
- RPL4: (cell type enhanced, 3939.5 nCPM)
- RPL5: (cell type enhanced, 5596.7 nCPM)
- RPL6: (cell type enhanced, 6336.0 nCPM)
- RPL7: (cell type enhanced, 8936.9 nCPM)
- RPL8: (cell type enhanced, 7961.6 nCPM)
- RPLP0: (cell type enhanced, 6017.7 nCPM)
- RPP40: (cell type enhanced, 29.7 nCPM)
- RPS15A: (cell type enhanced, 8260.8 nCPM)
- RPS18: (cell type enhanced, 23140.3 nCPM)
- RPS2: (cell type enhanced, 15996.7 nCPM)
- RPS3: (cell type enhanced, 10162.1 nCPM)
- RPS3A: (cell type enhanced, 8451.6 nCPM)
- RPS4X: (cell type enhanced, 13757.0 nCPM)
- RPS5: (cell type enhanced, 5984.2 nCPM)
- RPS6: (cell type enhanced, 13221.0 nCPM)
- RPS7: (cell type enhanced, 5679.8 nCPM)
- RPS8: (cell type enhanced, 11326.6 nCPM)
- RPS9: (cell type enhanced, 4707.3 nCPM)
- RRAGA: (cell type enhanced, 221.2 nCPM)
- RRAS: (cell type enhanced, 243.1 nCPM)
- RSPO3: (cell type enhanced, 23.4 nCPM)
- RTL8B: (cell type enhanced, 38.1 nCPM)
- RTL8C: (cell type enhanced, 225.2 nCPM)
- S100A13: (cell type enhanced, 743.3 nCPM)
- S100A4: (cell type enhanced, 2841.5 nCPM)
- S100A6: (cell type enhanced, 9939.1 nCPM)
- S1PR3: (cell type enhanced, 33.4 nCPM)
- SCARA5: (cell type enhanced, 145.7 nCPM)
- SDC2: (cell type enhanced, 309.6 nCPM)
- SDC3: (cell type enhanced, 95.0 nCPM)
- SELENOM: (cell type enhanced, 1338.1 nCPM)
- SERPINE1: (cell type enhanced, 801.5 nCPM)
- SERPINF1: (group enriched, 3858.4 nCPM)
- SERPING1: (cell type enhanced, 2144.7 nCPM)
- SERPINH1: (cell type enhanced, 560.8 nCPM)
- SERTM2: (cell type enriched, 25.9 nCPM)
- SFRP4: (cell type enhanced, 259.9 nCPM)
- SH2D2A: (cell type enhanced, 26.4 nCPM)
- SH3PXD2B: (cell type enhanced, 228.0 nCPM)
- SHISA3 (shisa family member 3): (cell type enhanced, 23.2 nCPM)
- SHISA4: (cell type enhanced, 53.4 nCPM)
- SHISAL1 (shisa like 1): (cell type enhanced, 18.1 nCPM)
- SLC25A6 (solute carrier family 25 member 6): (cell type enhanced, 2369.3 nCPM)
- SLC2A3: (cell type enhanced, 608.8 nCPM)
- SLC2A8: (cell type enhanced, 166.5 nCPM)
- SLC37A3: (cell type enhanced, 158.8 nCPM)
- SLC49A3: (cell type enhanced, 24.8 nCPM)
- SMIM10: (cell type enhanced, 30.9 nCPM)
- SNAI2 (snail family transcriptional repressor 2): (cell type enhanced, 123.6 nCPM)
- SNAPC2: (cell type enhanced, 87.3 nCPM)
- SNRPD2: (cell type enhanced, 919.0 nCPM)
- SNX21: (cell type enhanced, 83.6 nCPM)
- SOCS2 (suppressor of cytokine signaling 2): (cell type enhanced, 187.5 nCPM)
- SOCS3: (cell type enhanced, 909.4 nCPM)
- SOD3: (cell type enhanced, 196.6 nCPM)
- SP5: (cell type enhanced, 16.5 nCPM)
- SPARC: (cell type enhanced, 1465.6 nCPM)
- SPARCL1: (cell type enhanced, 2653.5 nCPM)
- SPHK1: (cell type enhanced, 86.4 nCPM)
- SPON2: (cell type enhanced, 928.1 nCPM)
- SRPX (sushi repeat containing protein X-linked): (cell type enhanced, 393.5 nCPM)
- SSC5D (scavenger receptor cysteine rich family member with 5 domains): (cell type enhanced, 34.1 nCPM)
- SSR2: (cell type enhanced, 822.3 nCPM)
- SSR3: (cell type enhanced, 586.5 nCPM)
- ST6GALNAC4: (cell type enhanced, 49.0 nCPM)
- STARD5: (cell type enhanced, 49.7 nCPM)
- SULF2: (cell type enhanced, 285.7 nCPM)
- TAGLN: (cell type enhanced, 7513.9 nCPM)
- TAX1BP3: (cell type enhanced, 277.1 nCPM)
- TCEAL1: (cell type enhanced, 270.0 nCPM)
- TCEAL3: (cell type enhanced, 349.2 nCPM)
- TCEAL4: (cell type enhanced, 1537.7 nCPM)
- TCEAL7: (cell type enhanced, 78.6 nCPM)
- TEAD2: (cell type enhanced, 40.5 nCPM)
- TGFB1I1: (cell type enhanced, 330.7 nCPM)
- TGFBI: (cell type enhanced, 128.6 nCPM)
- TGM2: (cell type enhanced, 1215.0 nCPM)
- THBS2: (cell type enhanced, 57.4 nCPM)
- THG1L: (cell type enhanced, 54.2 nCPM)
- THPO: (cell type enhanced, 2.7 nCPM)
- THY1 (Thy-1 cell surface antigen): (cell type enhanced, 487.3 nCPM)
- TIMP1 (TIMP metallopeptidase inhibitor 1): (cell type enhanced, 4736.3 nCPM)
- TIMP3: (cell type enhanced, 4574.6 nCPM)
- TMEM119: (cell type enhanced, 12.1 nCPM)
- TMEM198: (cell type enhanced, 15.6 nCPM)
- TMEM200B: (cell type enhanced, 12.4 nCPM)
- TMEM204: (cell type enhanced, 41.3 nCPM)
- TMEM35A: (cell type enhanced, 36.7 nCPM)
- TMEM37: (cell type enhanced, 457.9 nCPM)
- TMEM45A: (cell type enhanced, 704.2 nCPM)
- TMSB4X: (cell type enhanced, 27197.9 nCPM)
- TPM1: (cell type enhanced, 1545.5 nCPM)
- TPM2: (cell type enhanced, 2342.1 nCPM)
- TRAM1L1: (cell type enhanced, 7.1 nCPM)
- TRIM32: (cell type enhanced, 28.9 nCPM)
- TRIP6: (cell type enhanced, 165.8 nCPM)
- TRMT61A: (cell type enhanced, 35.4 nCPM)
- TRPC4: (cell type enhanced, 134.1 nCPM)
- TSHZ3: (cell type enhanced, 130.7 nCPM)
- TSPAN4: (cell type enhanced, 267.7 nCPM)
- TUBA1A: (cell type enhanced, 1712.1 nCPM)
- TUBB6: (cell type enhanced, 381.5 nCPM)
- UBE2L6: (cell type enhanced, 253.7 nCPM)
- ULK4: (cell type enhanced, 2242.6 nCPM)
- VAMP5: (cell type enhanced, 246.2 nCPM)
- VCAN: (cell type enhanced, 1036.0 nCPM)
- VIM: (cell type enhanced, 5626.0 nCPM)
- WDR86: (cell type enhanced, 54.0 nCPM)
- WNT2: (group enriched, 124.6 nCPM)
- WT1: (cell type enhanced, 144.9 nCPM)
- ZFP36: (cell type enhanced, 4942.2 nCPM)
- ZFP92: (cell type enhanced, 7.5 nCPM)
